# sympathetic ganglion development

Organism: Danio rerio
Source: ZFIN single-gene phenotypes, by affected structure or process
Aspect: biological process

The process whose specific outcome is the progression of a sympathetic ganglion over time, from its formation to the mature structure.

Genes whose perturbation gives this phenotype (2):
- phox2bb (paired like homeobox 2Bb): (disrupted) WT + MO3-phox2bb ZDB-PUB-130709-42
- ascl1a (achaete-scute family bHLH transcription factor 1a): (disrupted) WT + MO3-ascl1a ZDB-PUB-130709-42

Identifier: GO:0061549
Parent terms: is a ganglion development; part of sympathetic nervous system development
